Relations of Homo sapiens MSL3 in curated interaction databases, through Pathway Commons

MSL3 interacts with APEX1 (BioGRID) [PMID 28986522]; APP (BioGRID) [PMID 21832049]; ASF1A (BioGRID) [PMID 34079125]; BOD1 (IntAct/BioGRID) [PMID 26186194, 28514442, 33961781]; BOD1L2 (BioGRID) [PMID 33961781]; CDK6 (IntAct/BioGRID) [PMID 22094256]; CEP43 (IntAct/BioGRID) [PMID 26186194, 28514442, 33961781]; DDX39A (BioGRID) [PMID 32393512]; DYRK1B (IntAct/BioGRID) [PMID 23602568]; ESR2 (BioGRID) [PMID 29509190]; FMR1 (IntAct) [PMID 31413325]; H2BC10 (IntAct/BioGRID) [PMID 25281560]; H2BC21 (BioGRID) [PMID 35271311]; H2BC4 (IntAct/BioGRID) [PMID 25281560]; H2BC6 (IntAct/BioGRID) [PMID 25281560]; H2BC7 (IntAct/BioGRID) [PMID 25281560]; H2BC8 (IntAct/BioGRID) [PMID 25281560]; H3-4 (BioGRID) [PMID 20943666]; H3C1 (IntAct/BioGRID) [PMID 16227571, 25281560]; H3C10 (IntAct/BioGRID) [PMID 16227571, 25281560]; H3C11 (IntAct/BioGRID) [PMID 16227571, 25281560]; H3C12 (IntAct/BioGRID) [PMID 16227571, 25281560]; H3C2 (IntAct/BioGRID) [PMID 16227571, 25281560]; H3C3 (IntAct/BioGRID) [PMID 16227571, 25281560]; H3C4 (IntAct/BioGRID) [PMID 16227571, 25281560].
MSL3 interacts with H3C6 (IntAct/BioGRID) [PMID 16227571, 25281560]; H3C7 (IntAct/BioGRID) [PMID 16227571, 25281560]; H3C8 (IntAct/BioGRID) [PMID 16227571, 25281560]; H4C1 (BioGRID) [PMID 16227571, 20943666, 30804502]; H4C11 (BioGRID) [PMID 16227571, 20943666, 30804502]; H4C12 (BioGRID) [PMID 16227571, 20943666, 30804502]; H4C13 (BioGRID) [PMID 16227571, 20943666, 30804502]; H4C14 (BioGRID) [PMID 16227571, 20943666, 30804502]; H4C15 (BioGRID) [PMID 16227571, 20943666, 30804502]; H4C16 (BioGRID) [PMID 16227571, 20943666, 30804502]; H4C2 (BioGRID) [PMID 16227571, 20943666, 30804502]; H4C3 (BioGRID) [PMID 16227571, 20943666, 30804502]; H4C4 (BioGRID) [PMID 16227571, 20943666, 30804502]; H4C5 (BioGRID) [PMID 16227571, 20943666, 30804502]; H4C6 (BioGRID) [PMID 16227571, 20943666, 30804502]; H4C8 (BioGRID) [PMID 16227571, 20943666, 30804502]; H4C9 (BioGRID) [PMID 16227571, 20943666, 30804502]; KAT8 (IntAct/BioGRID/HPRD) [PMID 16227571, 20479123, 21217699, 24981860, 30224647]; METTL14 (BioGRID) [PMID 36597993]; MSL1 (IntAct/BioGRID/HPRD) [PMID 16227571, 20479123, 21217699, 24981860, 26186194, 28514442 and 2 more]; MSL2 (IntAct/BioGRID/HPRD) [PMID 16227571, 24981860, 28514442, 33961781]; PAF1 (BioGRID) [PMID 24837678]; PLEKHA1 (IntAct/BioGRID) [PMID 28514442, 33961781]; POLR2I (BioGRID) [PMID 35271311]; PRKDC (BioGRID) [PMID 20479123].
MSL3 interacts with RHOBTB1 (BioGRID) [PMID 31871319]; SOX2 (IntAct/BioGRID) [PMID 23667531]; TUBA1B (IntAct/BioGRID) [PMID 24981860]; UBA1 (IntAct) [PMID 25260751]; UBE2N (IntAct) [PMID 25260751]; UBE2V1 (IntAct) [PMID 25260751]; WFS1 (IntAct) [PMID 32814053].
MSL3 is in a complex with KANSL1 (CORUM) [PMID 16227571]; KAT8 (IntAct/CORUM) [PMID 14681455, 16227571, 20018852, 22547026]; MSL1 (IntAct/CORUM) [PMID 14681455, 16227571, 20018852, 22547026]; MSL2 (IntAct/CORUM) [PMID 14681455, 16227571, 20018852, 22547026].